Set: Mydriasis
Species: Homo sapiens
Database: Harmonizome dataset CTD Gene-Disease Associations
Description: Abnormal dilatation of the iris. (Human Phenotype Ontology, HP_0011499)
Link: http://ctdbase.org/detail.go?type=disease&acc=MESH:D015878
Set type: disease
Association: gene-disease associations by manual literature curation
Measurement: association by literature curation

Genes (32):
- FOS (Fos proto-oncogene, AP-1 transcription factor subunit)
- SLC22A2 (solute carrier family 22 member 2)
- CALCA (calcitonin related polypeptide alpha)
- SLC6A3 (solute carrier family 6 member 3)
- NPY (neuropeptide Y)
- JUN (Jun proto-oncogene, AP-1 transcription factor subunit)
- POMC (proopiomelanocortin)
- CASP3 (caspase 3)
- CNR1 (cannabinoid receptor 1)
- EGR1 (early growth response 1)
- SLC6A4 (solute carrier family 6 member 4)
- CAT (catalase)
- FOSB (FosB proto-oncogene, AP-1 transcription factor subunit)
- JUNB (JunB proto-oncogene, AP-1 transcription factor subunit)
- RELA (RELA proto-oncogene, NF-kB subunit)
- HTR1A (5-hydroxytryptamine receptor 1A)
- PTGS2 (prostaglandin-endoperoxide synthase 2)
- TAC1 (tachykinin precursor 1)
- DRD1 (dopamine receptor D1)
- SNCA (synuclein alpha)
- NOS2 (nitric oxide synthase 2)
- MAPK3 (mitogen-activated protein kinase 3)
- DRD2 (dopamine receptor D2)
- MAPK1 (mitogen-activated protein kinase 1)
- BDNF (brain derived neurotrophic factor)
- TNF (tumor necrosis factor)
- ADORA2A (adenosine A2a receptor)
- NOS1 (nitric oxide synthase 1)
- CHRM1 (cholinergic receptor muscarinic 1)
- CHRM4 (cholinergic receptor muscarinic 4)
- BAX (BCL2 associated X, apoptosis regulator)
- HOMER1 (homer scaffold protein 1)
